Organism: Homo sapiens
Source: Harmonizome dataset Pathway Commons Protein-Protein Interactions
Set type: interacting protein
Association: protein-protein associations from low-throughput or high-throughput protein-protein interaction data
Measurement: association by data aggregation

Genes (188):
CHAF1A, RAE1, HOXA9, TNPO2, SRI, IER3IP1, MZT2B, LDHB, ANXA2, CDC23, SKA3, GSTP1, RPS14, NEFM, RPL11, NCK1, MARK2, HOXC9, GCN1, TNPO1, SNRPE, TUBA1C, TUBB, LSM2, ALYREF,
SNAP29, RABAC1, C1orf35, PPIL1, BET1, MYH10, BTG2, CTPS1, BCAS2, CPSF6, HMMR, H1-3, RPL38, SEPTIN9, SNRPA, ASF1A, TMPO, HNF4A, TIMM44, ESS2, HNRNPA1, MYL12A, BACH1, DAZAP1, HMGB1,
CUL2, RER1, RPS7, SNRNP35, TP53, RPS4X, PRC1, PRMT1, MED8, CDC42, RAB1A, RPRD1A, THOC2, TERF2, DYNLL2, PRPF19, HEY1, RPS27, TOPBP1, HIKESHI, ABL1, RPL30, GIPC1, PTBP3, DES,
CFL1, RAB8B, TF, HOMEZ, COA5, YIPF1, NACA, COL1A1, IPO5, SSRP1, CELF2, RAB10, DNAJC9, GNL3L, RBM39, DLX5, SEC24B, MYL6, TAF15, BCL7C, RAB23, RPS28, PDCD7, VAT1, MSX1,
RPS19BP1, CLASP1, GRB2, SACK1D, XPO5, TFCP2, SMARCB1, WDR48, SSBP1, BMPR1A, COX5B, GFAP, TNRC6C, SMARCA5, TMED10, RCBTB1, ZNF768, CSE1L, KLF16, SNX3, LSM14A, CAD, PDCD6, TRIP11, SRC,
RPL35A, GATAD2A, POLR2A, RBFOX2, ZMAT5, CDK2, MARCKS, GMNN, MAZ, ARCN1, WDR41, FLYWCH1, UPF1, NCOR1, RPS10, NUP155, HOXB9, TIA1, LENG1, UPF2, HSP90AA1, RNPC3, TARDBP, NUP50, TUBA1A,
TRIM33, SEC16A, MAP7D2, SF3B5, GTSE1, AP3B1, FIP1L1, PLS3, FYN, SRP19, ANAPC10, MSANTD4, SERPINE1, XPO1, CCDC59, SMAD4, TXN, FIS1, RAC3, PRPF31, ACTR1A, DLX2, YKT6, DNAJA2, RAN,
MKI67, PBX1, MED30, ARL8B, RPS11, ASH2L, JUN, CAMSAP3, ARL1, CNOT12, SMAD6, CEP55, SMAD1

Gene list: HOXC8
homeobox C8. This gene belongs to the homeobox family of genes. The homeobox genes encode a highly conserved family of transcription factors that play an important role in morphogenesis in all multicellular organisms. Mammals possess four similar homeobox gene clusters, HOXA, HOXB, HOXC and HOXD, which are located on different chromosomes and consist of 9 to 11 genes arranged in tandem. This gene is one of several homeobox HOXC genes located in a cluster on chromosome 12. The product of this gene may play a role in the regulation of cartilage differentiation. It could also be involved in chondrodysplasias or other cartilage disorders. [provided by RefSeq, Jul 2008] (NCBI Entrez Gene Database, 3224)
Link: http://www.ncbi.nlm.nih.gov/gene/3224
